# evoked neurotransmitter secretion

Organism: Gallus gallus
Source: Gene Ontology annotations
Aspect: biological process
Evidence codes: IEA electronic annotation

Neurotransmitter secretion that occurs in the presence of the action of a secretagogue or a presynaptic action potential.

Genes annotated directly (1):
- RAB3A (RAB3A, member RAS oncogene family): involved in, IEA

Identifier: GO:0061670
Synonyms: stimulus-dependant neurotransmitter secretion
Parent terms: is a neurotransmitter secretion
